type II interferon receptor binding
Xenopus laevis, Gene Ontology annotations

Binding to a type II interferon receptor. Type II interferon is also known as interferon-gamma.

Identifier: GO:0005133
Synonyms: interferon-gamma receptor binding
Parent terms: is a cytokine receptor binding
Aspect: molecular function
Evidence codes: IEA electronic annotation

Genes annotated directly (2):
- ifng.S (interferon gamma S homeolog): enables, IEA
- ifng.L (interferon gamma L homeolog): enables, IEA
